Molgula oculata: curated Gene Ontology annotations
Source: UniProt-GOA
Evidence codes: ISS sequence or structural similarity

ATP hydrolysis activity (molecular function, GO:0016887)
- P53467 (Actin, larval muscle-type): enables, ISS
- Q25472 (Actin, muscle-type): enables, ISS
